pharyngeal musculature
Danio rerio, FishEnrichr library Phenotype GeneRIF Predicted zscore

Set type: genes predicted for the term from their co-expression with genes already linked to it

Genes (102):
- unc45b (unc-45 myosin chaperone B)
- nos1 (nitric oxide synthase 1 (neuronal))
- col1a1b (collagen, type I, alpha 1b)
- myhz2 (myosin, heavy polypeptide 2, fast muscle specific)
- tfap2a (transcription factor AP-2 alpha)
- akt2 (AKT serine/threonine kinase 2)
- bhlha9 (basic helix-loop-helix family, member a9)
- dag1 (dystroglycan 1)
- col4a6 (collagen, type IV, alpha 6)
- vwa2 (von Willebrand factor A domain containing 2)
- isl2a (ISL LIM homeobox 2a)
- mmp15b (matrix metallopeptidase 15b)
- gatm (glycine amidinotransferase (L-arginine:glycine amidinotransferase))
- lfng (LFNG O-fucosylpeptide 3-beta-N-acetylglucosaminyltransferase)
- tnni2a.4 (troponin I type 2a (skeletal, fast), tandem duplicate 4)
- fgfr2 (fibroblast growth factor receptor 2)
- ewsr1a (EWS RNA binding protein 1a)
- cav3 (caveolin 3)
- gli2b (GLI family zinc finger 2b)
- egfl6 (EGF like domain multiple 6)
- fras1 (Fraser extracellular matrix complex subunit 1)
- mybpc2b (myosin binding protein Cb)
- smo (smoothened, frizzled class receptor)
- smyd1b (SET and MYND domain containing 1b)
- boc (BOC cell adhesion associated, oncogene regulated)
- tfap2c (transcription factor AP-2 gamma (activating enhancer binding protein 2 gamma))
- lrp5 (low density lipoprotein receptor-related protein 5)
- prtgb (protogenin homolog b (Gallus gallus))
- ajuba (ajuba LIM protein)
- atp1a1a.2 (ATPase Na+/K+ transporting subunit alpha 1a, tandem duplicate 2)
- lamb1a (laminin subunit beta 1a)
- ptch2 (patched 2)
- and1 (actinodin1)
- znf503 (zinc finger protein 503)
- frem2a (FRAS1 related extracellular matrix 2a)
- lama5 (laminin subunit alpha 5)
- neurog1 (neurogenin 1)
- gli1 (GLI family zinc finger 1)
- mef2ca (myocyte enhancer factor 2ca)
- rapsn (receptor-associated protein of the synapse, 43kD)
- hoxd4a (homeobox D4a)
- fgfr1a (fibroblast growth factor receptor 1a)
- col4a5 (collagen type IV alpha 5 chain)
- wnt5b (wingless-type MMTV integration site family, member 5b)
- plod1a (procollagen-lysine, 2-oxoglutarate 5-dioxygenase 1a)
- sp9 (sp9 transcription factor)
- fzd2 (frizzled class receptor 2)
- gja2 (gap junction protein, alpha 2)
- nkx6-1 (NK6 homeobox 1)
- itga8 (integrin subunit alpha 8)
- tnnt2c (troponin T2c, cardiac)
- col1a1a (collagen, type I, alpha 1a)
- notch3 (notch receptor 3)
- mdka (midkine a)
- frem3 (Fras1 related extracellular matrix 3)
- dld (deltaD)
- yap1 (Yes1 associated transcriptional regulator)
- atp1a2a (ATPase Na+/K+ transporting subunit alpha 2a)
- gfpt1 (glutamine--fructose-6-phosphate transaminase 1)
- greb1 (growth regulating estrogen receptor binding 1)
- cdh2 (cadherin 2, type 1, N-cadherin (neuronal))
- frem1b (Fras1 related extracellular matrix 1b)
- ephb4a (eph receptor B4a)
- jam3b (junctional adhesion molecule 3b)
- pou3f2b (POU class 3 homeobox 2b)
- thbs4b (thrombospondin 4b)
- epha4a (eph receptor A4a)
- col11a2 (collagen, type XI, alpha 2)
- meis1b (Meis homeobox 1 b)
- itgav (integrin subunit alpha V)
- tmod4 (tropomodulin 4 (muscle))
- gli2a (GLI family zinc finger 2a)
- lama1 (laminin subunit alpha 1)
- chrnd (cholinergic receptor nicotinic delta subunit)
- arxa (aristaless related homeobox a)
- myh10 (myosin, heavy chain 10, non-muscle)
- myo18aa (myosin XVIIIAa)
- dtnba (dystrobrevin, beta a)
- col12a1b (collagen, type XII, alpha 1b)
- hoxb4a (homeobox B4a)
- cdon (cell adhesion associated, oncogene regulated)
- ntn2 (netrin 2)
- vclb (vinculin b)
- slit3 (slit homolog 3 (Drosophila))
- col18a1a (collagen type XVIII alpha 1 chain a)
- smyd1a (SET and MYND domain containing 1a)
- nr2f1a (nuclear receptor subfamily 2, group F, member 1a)
- ngs (notochord granular surface)
- fbn3 (fibrillin 3)
- smyhc1 (slow myosin heavy chain 1)
- hmcn2 (hemicentin 2)
- paics (phosphoribosylaminoimidazole carboxylase, phosphoribosylaminoimidazole succinocarboxamide synthetase)
- tnnt3a (troponin T type 3a (skeletal, fast))
- flncb (filamin C, gamma b (actin binding protein 280))
- mylpfa (myosin light chain, phosphorylatable, fast skeletal muscle a)
- myh9a (myosin, heavy chain 9a, non-muscle)
- hoxc9a (homeobox C9a)
- meis3 (myeloid ecotropic viral integration site 3)
- igf2bp1 (insulin like growth factor 2 mRNA binding protein 1)
- stac3 (SH3 and cysteine rich domain 3)
- sox9a (SRY-box transcription factor 9a)
- cemip2 (cell migration inducing hyaluronidase 2)
